Compound: Perchlorate
Species: Homo sapiens
Database: DSigDB
Evidence: text mining of abstracts

Genes named with it (8):
- CASP3 (caspase 3): PMID 24525335, 21452043, 23398355, 22711363, 24661223
- DUOX2 (dual oxidase 2): PMID 21340161, 23426615, 20972728, 20972728, 23404134, 23404134
- EVA1C (eva-1 homolog C): PMID 24429823, 21274344, 22178794, 22178794, 23838540, 21550633
- PRG4 (proteoglycan 4): PMID 21377174, 21324827, 21340161, 24810578, 21274344, 20427488
- RHO (rhodopsin): PMID 21921581, 23687427, 24012745, 20979443, 23977164
- SLC5A5 (solute carrier family 5 member 5): PMID 21377174, 23596521, 23596521, 23901895, 22166811, 20384490
- TG (thyroglobulin): PMID 20093166, 20384490, 22666737, 24810578, 21309714, 23838540
- TRAPPC9 (trafficking protein particle complex subunit 9): PMID 20968289, 21525263, 24140686, 23901895, 22946086, 22608440
